response to cadmium ion
Danio rerio, Gene Ontology annotations

Any process that results in a change in state or activity of a cell or an organism (in terms of movement, secretion, enzyme production, gene expression, etc.) as a result of a cadmium (Cd) ion stimulus.

Identifier: GO:0046686
Synonyms: response to cadmium
Parent terms: is a response to metal ion
Child terms with annotated genes: cellular response to cadmium ion (2); stress response to cadmium ion (1)
Aspect: biological process
Evidence codes: IDA direct assay; IEA electronic annotation; IEP expression pattern; IGI genetic interaction

Genes annotated directly (7):
- cygb1 (cytoglobin 1): acts upstream of or within, IEP PMID:16799861
- mt-co1 (cytochrome c oxidase I, mitochondrial): acts upstream of or within, IEP PMID:16799861
- mt2 (metallothionein 2): acts upstream of or within, IEP PMID:16799861 | involved in, IEA
- mtf1 (metal-regulatory transcription factor 1): acts upstream of or within, IDA PMID:17269467; IGI with cryaa PMID:24751692
- pcxb (pyruvate carboxylase b): acts upstream of or within, IEP PMID:16799861
- rad51 (RAD51 recombinase): acts upstream of or within, IEP PMID:16799861
- tap2a (transporter associated with antigen processing, subunit type a): acts upstream of or within, IEP PMID:16799861

Further genes annotated to more specific terms (2):
- abcc1 (ATP binding cassette subfamily C member 1 (ABCC1 blood group))
- sumo1 (small ubiquitin like modifier 1)
